# positive regulation of macrophage activation (GO:0043032)

Organism: Mus musculus
Source: miEAA, GO Annotations mature

microRNAs (1):
mmu-miR-155-5p
